Organism: Homo sapiens
Source: Probes & Drugs

Targets (6):
- MAPK1 (mitogen-activated protein kinase 1): biochemical pActivity 4.6
- HTT (huntingtin): biochemical pActivity 4.65
- LMNA (lamin A/C): biochemical pActivity 4.95
- RORC (RAR related orphan receptor C): biochemical pActivity 4.88
- SKA: biochemical pActivity 5.04
- MAPT (microtubule associated protein tau): biochemical pActivity 5.0

Compound: PD233838
